Organism: Homo sapiens
Source: Harmonizome dataset GO Biological Process Annotations
Set type: biological process
Association: gene-biological process associations from curated gene annotations
Measurement: association by literature curation

Genes (22):
- TNFSF4 (TNF superfamily member 4)
- IL23R (interleukin 23 receptor)
- STAT5A (signal transducer and activator of transcription 5A)
- IL4 (interleukin 4)
- PYCARD (PYD and CARD domain containing)
- GPAM (glycerol-3-phosphate acyltransferase, mitochondrial)
- CD86 (CD86 molecule)
- IL2RA (interleukin 2 receptor subunit alpha)
- IGF1 (insulin like growth factor 1)
- HHLA2 (HHLA2 member of B7 family)
- STAT5B (signal transducer and activator of transcription 5B)
- IGF2 (insulin like growth factor 2)
- IL2 (interleukin 2)
- TMIGD2 (transmembrane and immunoglobulin domain containing 2)
- IGFBP2 (insulin like growth factor binding protein 2)
- IL12B (interleukin 12B)
- IL23A (interleukin 23 subunit alpha)
- TNFSF9 (TNF superfamily member 9)
- IL18 (interleukin 18)
- IL12RB1 (interleukin 12 receptor subunit beta 1)
- FADD (Fas associated via death domain)
- CD24 (CD24 molecule)

Gene set: positive regulation of activated t cell proliferation
Any process that activates or increases the rate or extent of activated T cell proliferation. (Gene Ontology, GO_0042104)
Link: http://amigo.geneontology.org/amigo/term/GO:0042104
